# PMC7680901-Table 6.Xlsx-Both Down GSE117165-LYAR

Organism: Homo sapiens
Source: Enrichr library Rummagene signatures
Set type: gene sets mined from supplementary tables of open-access papers
Resource: https://rummagene.com/

Labelled down (200):
ABHD14A, ABHD6, ACAA1, ACAD10, ACADSB, ACAN, ACP6, ACSL5, ACTN3, AKR1E2, ALAD, ALDH1B1, ALDH1L1, ALKBH2, AMIGO1, AMMECR1, ANXA5, APBA3, ARHGAP8, ARL10, ARL15, B3GNT9, BCS1L, BTD, CCND2,
CCR10, CD247, CD5, CD6, CHORDC1, CNTNAP1, COMMD1, CRELD1, CYB5R1, DECR1, DHODH, DHRS13, DNAI3, DOK2, DOK7, DSEL, DTD1, DUSP19, DYNLT3, DZIP3, EDF1, ELMOD3, ENDOG, ESRRA, FAM120B,
FAM162A, FAM185A, FAM50A, FBXO2, FBXO42, FBXO9, FTSJ1, GADD45GIP1, GALNT10, GGA2, GGT7, GHDC, GIMAP7, GIMAP8, GLS2, GPR62, GRWD1, GSTK1, HAX1, HDDC3, HR, IFRD2, IFT54, IGFBPL1, IL12RB2,
IL23R, IL2RA, IL5RA, INSL6, ISG20, ISOC1, ITPKB, JMJD7-PLA2G4B, KBTBD4, KCTD11, KIFC2, KLHL22, KLHL32, LDAF1, LIMA1, LINS1, LONP2, LRRN3, LSM10, LSR, LTA4H, LTK, MAGEE1, MAP3K12, MAP3K13,
MATN2, MCOLN2, MCOLN3, ME1, METTL16, MFNG, MICAL2, MIPOL1, MKX, MOGS, MPI, MRFAP1, MRFAP1L1, MRM3, MRPS25, MTFP1, NACAD, NHLRC1, NIPAL3, NMRAL1, NOBOX, NPRL2, NRCAM, NSMCE1, NUGGC,
OAS1, OGDH, OGFOD1, OTUB2, OVCA2, OXNAD1, P2RY10, PCYOX1L, PDSS2, PDXK, PDZD4, PECR, PELI3, PLA2G4B, PLA2G4C, PLD2, PLOD3, PLPP2, POLR1E, PPARD, PPP1R13B, PREPL, PRMT2, PTPRCAP, PTRH1,
PYGB, RAB6B, RAPSN, RARS2, RASAL3, RASGEF1A, REXO2, RHOF, RRS1, SCIN, SEL1L3, SERGEF, SGF29, SGSM3, SKAP1, SLC7A6, SMPD1, SNX25, SPEF2, SRD5A1, ST6GALNAC6, ST8SIA1, STAT6, SYNM, THAP11,
THAP2, TIMMDC1, TKFC, TMCC3, TMEM107, TMEM129, TMIE, TNFRSF25, TNFSF10, TPGS1, TRADD, TSPAN31, TUBD1, TXNRD2, UBA52, WDR46, WDR55, XKRX, YARS2, ZBTB40, ZFP28, ZNF32, ZNF780A, ZNF786, ZSWIM5

Study: PMC7680901, GSE117165
